Relations of Homo sapiens JHY in curated interaction databases, through Pathway Commons

JHY interacts with APP (BioGRID) [PMID 21832049]; DAPK1 (IntAct/BioGRID) [PMID 29513927]; FBXO25 (BioGRID) [PMID 23940030]; LRRK2 (IntAct/BioGRID) [PMID 29513927]; NEDD4 (BioGRID) [PMID 19953087]; SRPK1 (IntAct/BioGRID) [PMID 23602568]; VIRMA (BioGRID) [PMID 29507755].